# BLNK

Organism: Homo sapiens
Source: miEAA, NPInter mature

microRNAs (4):
- hsa-miR-140-3p
- hsa-miR-487a-3p
- hsa-miR-154-3p
- hsa-miR-149-3p
